GO term: diadenosine triphosphate catabolic process
Species: Macaca mulatta
Database: Gene Ontology annotations
Description: The chemical reactions and pathways resulting in the breakdown of diadenosine triphosphate, a derivative of the nucleoside adenosine with three phosphate groups attached.
Identifier: GO:0015964
Synonyms: diadenosine triphosphate breakdown; diadenosine triphosphate catabolism; diadenosine triphosphate degradation
Parent terms: is a diadenosine polyphosphate catabolic process
Aspect: biological process
Evidence codes: IBA biological aspect of ancestor; IEA electronic annotation

Genes annotated directly (1):
- FHIT (fragile histidine triad diadenosine triphosphatase): involved in, IBA; IEA
